# pyridoxal 5'-phosphate catabolic process

Organism: Mus musculus
Source: Gene Ontology annotations
Aspect: biological process
Evidence codes: IDA direct assay; IEA electronic annotation; ISO sequence orthology

The chemical reactions and pathways resulting in the breakdown of pyridoxal phosphate, pyridoxal phosphorylated at the hydroxymethyl group of C-5, the active form of vitamin B6.

Genes annotated directly (1):
- Pdxp (pyridoxal (pyridoxine, vitamin B6) phosphatase): involved in, IDA PMID:24338473; IDA PMID:24338687; IDA PMID:25783190; IEA; 1 more

Identifier: GO:0032361
Parent terms: is a vitamin B6 catabolic process; is a pyridoxal 5'-phosphate metabolic process; is a aldehyde catabolic process; is a organophosphate catabolic process
